# Platelet:Blood

Organism: Homo sapiens
Source: Enrichr library CellMarker Augmented 2021
Set type: marker genes of a cell type
Resource: http://biocc.hrbmu.edu.cn/CellMarker/

Genes (39):
- BSG (basigin (Ok blood group))
- CCL5 (C-C motif chemokine ligand 5)
- CCR3 (C-C motif chemokine receptor 3)
- CD109 (CD109 molecule)
- CD14 (CD14 molecule)
- CD151 (CD151 molecule (Raph blood group))
- CD226 (CD226 molecule)
- CD36 (CD36 molecule (CD36 blood group))
- CD40LG (CD40 ligand)
- CD46 (CD46 molecule)
- CD47 (CD47 molecule)
- CD48 (CD48 molecule)
- CD63 (CD63 molecule)
- CD69 (CD69 molecule)
- CD84 (CD84 molecule)
- CD9 (CD9 molecule)
- CSF3R (colony stimulating factor 3 receptor)
- FCER1A (Fc epsilon receptor Ia)
- FCGR2A (Fc gamma receptor IIa)
- FCGR2B (Fc gamma receptor IIb)
- FCGR2C (Fc gamma receptor IIc (gene/pseudogene))
- GP1BA (glycoprotein Ib platelet subunit alpha)
- ICAM2 (intercellular adhesion molecule 2)
- ITGA2 (integrin subunit alpha 2)
- ITGA2B (integrin subunit alpha 2b)
- ITGA6 (integrin subunit alpha 6)
- ITGAV (integrin subunit alpha V)
- ITGB1 (integrin subunit beta 1)
- ITGB3 (integrin subunit beta 3)
- JAM3 (junctional adhesion molecule 3)
- LAMP2 (lysosome associated membrane protein 2)
- LRRC32 (leucine rich repeat containing 32)
- PDGFB (platelet derived growth factor subunit B)
- PECAM1 (platelet and endothelial cell adhesion molecule 1)
- SELP (selectin P)
- SPN (sialophorin)
- SRC (SRC proto-oncogene, non-receptor tyrosine kinase)
- TNFSF14 (TNF superfamily member 14)
- VEGFA (vascular endothelial growth factor A)
